# impaired behavioral response to addictive substance

Organism: Mus musculus (genes given as human orthologs)
Source: Harmonizome dataset MPO Gene-Phenotype Associations
Set type: phenotype
Association: gene-phenotype associations from phenotyping studies of knockout mice
Measurement: association by various assays depending on phenotype

decreased sensitivity to an addictive substance capable of inducing the appearance of behavioral response, such as induced hyperactivity or stereotypic behavior, or increased dosage threshold for the appearance of the behavioral response (Mammalian Phenotype Ontology, MP_0009750)

Genes (42):
CNR1, GNAZ, PPP1R1B, NPY1R, DLG4, CYFIP2, ADRA1B, CD81, OPRK1, ADRA1D, SLC18A2, PRKCG, HIPK2, PLAT, TACR1, AQP4, TRPV1, WFS1, CHRNA4, SERPINA6, GPRASP1, DRD2, GRM5, DRD3, SLC29A1,
HTR6, DRD4, DRD1, SLC6A2, OPRL1, APBA1, PDLIM5, CACNA1B, RPS6KA5, TAOK2, CHRM5, LRRK2, TAMALIN, ADORA2A, RGS4, CCKBR, OPRM1

Link: http://www.informatics.jax.org/searches/Phat.cgi?id=MP:0009750
